Transcription factor: TFAP2C (transcription factor AP-2 gamma) (part 8 of 11)
Species: Homo sapiens
Database: UniBind robust binding sites
Method: ChIP-seq peaks with a well-placed motif match, within 1000 bases of a transcription start site; from most of the collection's experiments

Genes with a site, most supported first, continued:
HCN2, AC004449.1, ENSG00000290166, CBARP, ENSG00000267778, ATP5F1D, UQCR11, ENSG00000267059, GADD45B, GNG7, AC119403.1, CELF5, DOHH, ZFR2, ATCAY, AC016586.1, EBI3, SHD, TUBB4A, C3, MIR6791, RETN, CLEC4GP1, ZNF317, ENSG00000283108,
ZNF560, AC008567.2, MRPL4, RAVER1, AC114271.1, QTRT1, ANGPTL8, ZNF763, ZNF20, MTND2P40, WDR83OS, ENSG00000269590, JUNB, NFIX, CACNA1A, ENSG00000267582, AC011509.2, OR7C1, OR7A5, SLC1A6, NOTCH3, EPHX3, ENSG00000269516, UCA1, CLEC4OP,
CYP4F11, ENSG00000280412, CIB3, AP1M1, AC020911.3, NWD1, SIN3B, ABHD8, DDA1, CCDC194, B3GNT3, ENSG00000279617, KCNN1, ENSG00000273654, RAB3A, IQCN, RN7SL513P, YJEFN3, ZNF66, ZNF429, AC011467.7, AC074135.2, RPSA2, AC020905.1, ENSG00000283403,
LOC100420587, ENSG00000267799, UQCRFS1, UQCRFS1-DT, VSTM2B-DT, ENSG00000266910, ENSG00000267692, AC005597.1, ENSG00000270849, FXYD1, ENSG00000279619, KRTDAP, COX6B1, ARHGAP33, OVOL3, CYKILR, LINC00665, AC016590.1, AC016590.4, ZNF793, ZNF793-AS1, AC011479.3, RASGRP4, EIF3K, NCCRP1,
SELENOV, DYRK1B, AC011462.4, MEGF8, XRCC1, PLAUR, ZNF283, ZNF221, ZNF284, ZNF234, ENSG00000289428, ZNF227, ZNF233, ENSG00000280087, CLASRP, EXOC3L2, POLR1G, CCDC8, AC011484.1, ENSG00000269014, AP2S1, LOC124904731, C5AR1, ZNF541, GRIN2D,
AC022154.1, LOC105372432, PLEKHA4, COX6CP7, ADM5, AC011495.3, ENSG00000287001, KCNC3, GARIN5A, EMC10, SYT3, SMIM47, SNORD88B, AC011483.1, AC011473.1, HAS1, FPR1, ZNF577, ZNF649-AS1, ZNF615, ENSG00000288953, ENSG00000268282, ZNF525, ZNF765, ZNF813,
MIR512-1, CACNG8, CDC42EP5, SYT5, PTPRH, BRSK1, AC020922.4, IL11, SHISA7, ZNF444, AC006116.9, ZNF542P, ZFP28, ZFP28-DT, ZNF835, ZNF547, TRAPPC2B, ENSG00000268133, ZNF773, ZNF416, ZNF776, ZNF418, ZSCAN18, LOC124904784, RN7SL525P,
LINC01115, ENSG00000232057, ENSG00000288786, AC019118.2, DCDC2C, AC010907.1, LOC105373418, AC082651.4, LOC124900530, LINC00570, AC106875.2, MYCNUT, AC010145.1, AC010745.2, LINC01884, ENSG00000224361, WDCP, FAM228A, LOC105374328, CENPO, PTRHD1, AC013267.2, ASXL2, EMILIN1, ZNF512,
ENSG00000259080, AC105398.1, LTBP1, CRIM1, CRIM1-DT, HEATR5B, GPATCH11, NDUFAF7, CEBPZ, RMDN2, RNU6-951P, LINC02613, ENSG00000227028, AC013480.1, ENSG00000232202, THADA, ENSG00000278957, AC093702.1, ENSG00000239332, AC093732.2, AC073283.2, LHCGR, ENSG00000279956, CCDC85A, ENSG00000233891,
PAPOLG, RN7SL211P, PNO1, DNAAF10, LINC01890, GMCL1, PCBP1, TIA1, ANKRD53, ALMS1P1, DUSP11, STAMBP, ENSG00000234521, AC005041.4, MRPL53, ENSG00000233872, LOC102724482, TACR1-AS1, LOC124906189, PARTICL, SFTPB, ENSG00000266931, KRCC1, MAL, AC103563.2,
ANKRD33BP1, MITD1, NMS, LINC01849, RNF149, RFX8, ENSG00000281162, IL1R2, ROSSALIND, ECRG4, ST6GAL2, RPL10P5, IL37, PAX8-AS1, ENSG00000231926, ENSG00000236255, LINC01956, C1QL2, SCTR-AS1, TMEM177, AC012363.2, TFCP2L1, IWS1, GPR17, ENSG00000287463,
RAB3GAP1, ENSG00000287147, ENSG00000228134, LOC105373682, ARL5A, ERMN, DAPL1, PLA2R1, PSMD14, PSMD14-DT, KCNH7, GALNT3, AC009495.3, SCN9A, ENSG00000231550, LINC01124, GAD1, AC007405.2, DYNC1I2, AC078883.2, ALDH7A1P2, AC093459.1, LNPK, HOXD3, AC074286.1,
ENSG00000237298, CWC22, NUP35, COL5A2, INPP1, BOLL, SEPHS1P6, PIKFYVE, MAP2, ABCA12, LINC00607, PECR, TMEM169, MARCHF4, IGFBP5, STK16, ENSG00000286143, CCDC140, RNF228, SLC19A3, SP110, AC012507.3, AC017104.1, NMUR1, ENSG00000230122,
ALPG, UGT1A6, RNU1-31P, DRC11, ENSG00000289261, LOC124900521, PER2, ENSG00000283635, OTOS, MIR149, GPC1-AS1, GPR35, MAB21L4, ANO7, BOK, LOC105373974, NEU4, SNPH, LOC100289473, LOC105372502, SNRPB, RN7SL555P, GFRA4, AL031670.1, PROKR2,
SLX4IP, ENSG00000235036, AL109837.2, RN7SL864P, ENSG00000202260, OVOL2, ENSG00000237259, DTD1, LINC00652, LCDR, ENSG00000287430, LOC124904880, AL121759.2, ENSG00000226875, NKX2-4, ENSG00000289590, ENSG00000278410, LINC00261, CST4, GAPDHP53, APMAP, AL035661.2, ENSG00000279322, DEFB124, TPX2,
ENSG00000289492, ENSG00000286311, NOL4L-AS1, ENSG00000175730, BPIFB1, ENSG00000242507, ERGIC3, RNU6-937P, AL034422.1, VSTM2L, TTI1, RPRD1B, BPI, SNORA71A, CHD6, GDAP1L1, ENSG00000168746, TTPAL, CCN5, LINC01260, MATN4, AL021578.1, WFDC8, WFDC10A, MMP9,
LOC100131496, PTGIS, PELATON, AL133230.1, DOK5, MC3R, AL109806.2, LINC01716, ENSG00000280220, ENSG00000290004, PCK1, ANKRD60, MIR298, ENSG00000225806, AL035250.1, ENSG00000273812, ENSG00000289634, ENSG00000232121, SLC17A9, ENSG00000125514, COL20A1, AL121829.2, SRMS, MIR1914, ZNF512B,
MIR6813, ENSG00000226580, MIR155HG, JAM2, APP-DT, CYYR1, HEMK2, RWDD2B, SCAF4, HUNK, ENSG00000238220, OLIG1, ENSG00000223799, IL10RB, TMEM50B, CBR1, ENSG00000289001, AP000697.1, TTC3, TTC3-AS1, DSCAM-AS1, MX2, TFF3, TMPRSS3, ERVH48-1,
MIR6070, AP001053.1, TRPM2, ENSG00000230061, LRRC3, LRRC3-DT, ENSG00000236382, TSPEAR, AP001476.1, S100B, ENSG00000283023, FAM246C, CA15P1, ENSG00000231086, ENSG00000287146, MRPL40, ENSG00000281548, MIR185, SCARF2, IGLVI-70, ENSG00000253794, PRAMENP, IGLVV-66, IGLVI-63, ENSG00000233720,
IGLV3-22, BCR, VPREB3, AC253536.3, GGT5, ENSG00000215464, ENSG00000284233, ENSG00000231933, SEZ6L, LOC105372971, TFIP11, TFIP11-DT, MIR548J, ENSG00000289489, MIR3199-1, MIR3199-2, ENSG00000249590, GAL3ST1, MIR6819, CACNG2, ENSG00000234688, PVALB, ENSG00000287236, SSTR3, RAC2,
AL022315.1, GCAT, GALR3, TPTEP2-CSNK1E, KDELR3, CBY1, FAM227A, AL021707.3, AL021707.5, APOBEC3C, ENSG00000284554, APOBEC3G, ENSG00000225720, LOC101927202, TNRC6B, ENSG00000261202, PMM1, SMDT1, AL021878.2, NFAM1, SCUBE1, MPPED1, EFCAB6, EFCAB6-DT, Z85994.1,
MIR6821, ENSG00000273137, TYMP, SYCE3, OXTR, THUMPD3, AC026191.1, RPUSD3, IL17RE, EMC3, ENSG00000291224, ATP2B2-IT1, ENSG00000288969, SYN2, CRIP1P1, ENSG00000228242, ENSG00000290044, COL6A4P1, ENSG00000249786, ZNF385D-AS1, ZNF385D, ENSG00000271943, ENSG00000223965, ENSG00000223899, PDCD6IP,
PDCD6IP-DT, STAC, ITGA9, MYD88, RPSA, NKTR, ANO10, AC006058.3, TOPAZ1, RTP3, PFKFB4, IMPDH2, AC137630.3, MIR6890, IHO1, MIR5193, AC105935.2, SEMA3F-AS1, ENSG00000207922, RAD54L2, ENSG00000280422, ENSG00000272762, ENSG00000285685, ENSG00000242849, ENSG00000280003,
TLR9, PPM1M, ITIH4-AS1, STIMATE, STIMATE-MUSTN1, AC097015.1, WNT5A-AS1, SPATA12, AC092418.2, ENSG00000283511, RPP14, HTD2, AC119424.1, TMF1, ENSG00000241622, ZNF717, LINC02050, CHMP2B, EPHA3, ADGRG7, TRMT10C, LOC124900556, ENSG00000276763, TEX55, COX17,
MIR5682, POLQ, ENSG00000242531, WDR5B-DT, HSPBAP1, SEC22A, ENSG00000244286, ROPN1B, ALG1L1P, KLF15, CFAP100, CFAP100-DT, LOC124906280, TXNRD3, PRR23E, ENSG00000289641, ENSG00000290035, ENSG00000239405, POU5F1P6, ENSG00000242992, EFCC1, ENSG00000289351, RN7SL752P, COL6A5, AC016931.1,
DBR1, ENSG00000249540, PLSCR1, TM4SF1-AS1, TM4SF4, EEF1A1P45, LINC02029, GFM1, ENSG00000243675, MECOM, MYNN, ENSG00000289233, ANAPC15P2, LINC02015, ENSG00000238837, PARL, RPSAP31, ENSG00000283765, AC131235.3, CAMK2N2, CLCN2, VPS8, EHHADH, MIR5588, SNORD2,
RFC4, MCF2L2P1, LOC101929106, ENSG00000280270, ENSG00000223986, ENSG00000214145, CPN2, LRRC15, ENSG00000271483, ENSG00000231770, LINC01972, LINC01968, PPP1R2, AC069213.1, APOD, SDHAP2, MIR570, MUC4, SDHAP1, SENP5, ENSG00000289446, ENSG00000233487, AC128709.1, TMEM271, NEUID,
AC019103.1, ENSG00000273179, CTBP1-AS, NELFA, ENSG00000290180, ADRA2C, LYAR, ZBTB49, EVC2, PPP2R2C, SORCS2, GMPSP1, SLC2A9-AS1, RNA5SP155, CPEB2-DT, AC099550.1, KCNIP4, ENSG00000250039, PPARGC1A, LGI2, SLC34A2, KLHL5, LIAS, RPL9, GABRA2,
ENSG00000249330, ATP10D, ENSG00000286294, SLC10A4, SPATA18, ENSG00000287534, GSX2, KDR, AC022267.1, HOPX, ENSG00000250340, EPHA5, EPHA5-AS1, UGT2B17, CXCL8, CCNI, ENSG00000289496, LINC00989, CFAP299, PRKG2, HPSE, ARHGAP24, AC131944.1, FAM13A, ENSG00000248511,
STPG2, LOC100507053, SLC9B2, AC004053.1, GSTCD, TBCK, AIMP1, RNU6-733P, SNHG8, SNORA24, PRSS12, AC053545.1, ENSG00000251526, FAT4, PCDH10, PCDH10-DT, NDUFC1, NAA15, UCP1, SMAD1, ZNF827, AC097372.1, GATB, RN7SL446P, SFRP2,
AC093817.2, PPID, NAF1, TRIM60, NEK1, FBXO8, CEP44, SPCS3, SPCS3-AS1, ENSG00000289149, AGA, TRAPPC11, RWDD4, IRF2-DT, AC084871.1, ENSG00000289197, UFSP2, CFAP96, SORBS2, TLR3, AC122138.1, RNA5SP174, PLEKHG4B, CEP72, ENSG00000249650,
ENSG00000279908, LOC100419318, ENSG00000279075, LINC01194, LOC105374655, ENSG00000250247, CDH10, C5orf22, DROSHA, LOC124900957, SPEF2, ENSG00000250455, WDR70, FYB1, AC008945.2, HMGCS1, ENSG00000289056, ISL1-DT, ISL1, AC008966.2, ESM1, CDC20B, ENSG00000271257, ERCC8, NDUFAF2,
LINC02057, RGS7BP, ERBIN, AC010280.1, AC093523.1, CDK7, MCCC2, CARTPT, ENSG00000249149, AC116337.4, CRHBP, ZBED3, ZBED3-AS1, OTP, AC108482.1, THBS4, ANKRD34B, ZCCHC9, CKMT2-AS1, ACOT12, LUCAT1, ARB2A, ARB2A-DT, GPR150, ERAP2,
ENSG00000249135, LOC105379100, NUDT12, MAN2A1, WDR36, AC008572.1, CAMK4, TSSK1B, ATG12, AP3S1, LOC124900192, GRAMD2B, SPMIP10, ADAMTS19, ENSG00000249312, ACSL6, PDLIM4, SEPTIN8, ENSG00000288758, C5orf15, KLHL3, RNU6-1148P, NME5, CDC23, AC104116.1,
STING1, ZMAT2, VTRNA1-3, PCDHGA8, PCDHGA9, DIAPH1-AS1, GNPDA1, FGF1, YIPF5, AC116312.1, GRPEL2, ENSG00000285736, IL17B, CSF1R, SLC6A7, CD74, MFAP3, FAM114A2, HAND1, MRPL22, LINC02202, IL12B, ADRA1B, MIR3142HG, HMMR,
NUDCD2, ENSG00000253978, SLIT3, LOC105377730, NKX2-5, ENSG00000289493, ENSG00000253959, HRH2, ARL10, ZNF346, ENSG00000248996, ENSG00000289390, ENSG00000285978, LOC102725231, FLT4, ENSG00000289842, CDYL, SNRNP48, ENSG00000229401, TMEM14C, LOC100130357, RNF182, ENSG00000229931, ENSG00000289863, ENSG00000289981,
ENSG00000233848, AL512380.2, ENSG00000289368, MRS2, ENSG00000219681, H2BC6, ENSG00000283064, H3C4, H3C7, H4C8, ENSG00000289447, AL021918.3, LINC01012, GPR89P, RN7SL471P, HLA-H, ENSG00000230521, ABCF1, ENSG00000290047, VARS2, PSORS1C1, HCP5, ENSG00000233902, LST1, MIR6832,
C6orf47, CSNK2B, GPANK1, ENSG00000263020, ENSG00000235663, VARS1, LSM2, HSPA1B, ENSG00000289829, SLC44A4, FKBPL, LOC100507547, PSMB8-AS1, PSMB8, HLA-DPA1, HCG25, ENSG00000289975, B3GALT4, PFDN6, WDR46, MIR6834, KIFC1, CUTA, IP6K3, DEF6,
PNPLA1, ETV7, ENSG00000287891, PI16, CMTR1, MIR4462, GLP1R, MIR4641, TOMM6, ENSG00000223946, PEX39, ENSG00000231113, RRP36, CUL7, CRIP3, XPO5, POLH, LINC01512, TMEM151B, SUPT3H, CYP39A1, SLC25A27, CENPQ, MMUT, KHDRBS2,
SCAT8, ADGRB3, AL035467.2, LOC100422453, TTK, CEP162, TBX18, ENSG00000220908, TSTD3P, GRIK2, LIN28B, LIN28B-AS1, ENSG00000290011, OSTM1-AS1, GPR6, LOC100420531, ENSG00000236347, FRK, RWDD1, ENSG00000289304, RSPH4A, SLC35F1, TBC1D32, SERINC1, ENSG00000279114,
CENPW, ENSG00000289190, EEF1DP5, SAMD3, MIR548AJ1, MOXD1, VNN2, MYB, ENSG00000220412, RPSAP42, ENSG00000288714, VTA1, NMBR, ENSG00000236591, LOC124901426, ZC3H12D, RAET1E, RMND1, RNU6-813P, ENSG00000226193, RGS17, ENSG00000275419, ENSG00000287092, ENSG00000289830, LOC115308161,
ENSG00000213076, SLC22A3, LPAL2, PACRG-AS1, AL450345.1, ENSG00000146521, ENSG00000235994, AL135910.1, AL596442.2, ENSG00000227508, PSMB1, AC188617.2, COX19, AC073957.2, TMEM184A, ENSG00000230914, MIR4648, ENSG00000288792, CARD11, AC072054.1, AC004895.1, THSD7A, AGR2, LINC02889, POLR1F,
ENSG00000105889, STEAP1B-AS1, TOMM7, ENSG00000286703, RPS2P32, HOXA3, HOXA5, ENSG00000278592, AC004080.2, MIR550A3, MTURN, LOC105375216, ADCYAP1R1, SLC25A5P5, AC018648.1, NT5C3A, BBS9, RP9, ELMO1, HECW1, AC005537.1, LOC124901619, UBE2D4, NPC1L1, FASTKD4,
IKZF1, AC124014.1, DDC-AS1, ENSG00000227080, PHKG1, ENSG00000237236, ENSG00000231232, ZNF680, ZNF107, ENSG00000239985, CCT6A3P, FKBP6, TRIM50, BUD23, DNAJC30, STX1A, ENSG00000279005, ENSG00000277072, ENSG00000289346, ENSG00000290833, GTF2IRD2B, ENSG00000219039, ENSG00000213530, SEMA3E, SEMA3D,
ABCB4, STEAP2, STEAP2-AS1, ENSG00000105793, ENSG00000280440, BET1, COL1A2, ENSG00000219807, PON3, ENSG00000290101, LOC107986822, RNU6-532P, DLX5, ENSG00000284627, ZNF789, ZKSCAN5, AZGP1P1, LOC100128334, AC005071.1, ENSG00000289690, ENSG00000289691, MOSPD3, MYL10, AC005086.2, ORAI2,
RINT1, ENSG00000226965, RNA5SP237, FOXP2, ST7-AS1, ENSG00000288635, ENSG00000273596, ENSG00000273571, ST7-AS2, NDUFA5, LRRC4, METTL2B, GARIN1B, KCP, TMEM209, SSMEM1, PLXNA4, CALD1, AGBL3, CNOT4, NUP205, FAM180A, MTPN, UBN2, ENSG00000103200,
SSBP1, WEE2-AS1, TRBJ2-1, TRBJ2-2, TRBJ2-2P, TRBJ2-3, TRBJ2-4, TRBJ2-5, TRBJ2-6, TRBJ2-7, EPHB6, MIR6892, ENSG00000226592, RNY3, ENSG00000244560, ENSG00000276538, RARRES2, REPIN1-AS1, NOS3, CDK5, CRYGN, LOC105375610, LINC01022, CLN8-AS1, KBTBD11-OT1,
KBTBD11, MIR124-1HG, PRSS51, XKR6, FAM86B1, AC145124.1, FAM86B2-DT, FAM86B2, MIR3926-1, MIR3926-2, MICU3, ENSG00000289225, VPS37A, CNOT7, AC124069.1, RPL35P6, FGF17, FHIP2B, SFTPC, CHILL1, TNFRSF10D, ENSG00000254002, NEFM, EBF2, ADRA1A,
MIR6843, MIR3622B, MIR3622A, SCARA5, LOC101929470, LINC02209, ENSG00000253569, LINC03042, FNTA, ENSG00000276685, ENSG00000254348, ENSG00000248347, ENSG00000253817, ENSG00000287959, SNTG1, LINC02984, ATP6V1H, RP1, UBXN2B, ENSG00000254103, AC068389.2, DNAJC5B, LINC00967, AC021321.2, NCOA2,
ENSG00000250979, AC022893.1, RDH10-AS1, RPS5P5, ENSG00000254027, SLC10A5, SNX16, LINC02235, RBIS, WWP1-AS1, LOC105375635, MIR378D2, ENSG00000275386, ENSG00000254283, UQCRB, UQCRB-AS1, ERICH5, ENSG00000229625, SLEAR, NACA4P, GRHL2-DT, ENSG00000289048, ENSG00000253991, ATP6V1C1, AP003550.1,
ENSG00000250929, AC012213.2, ENSG00000285982, DCSTAMP, ENSG00000251003, RSPO2, EIF3E, AC027451.1, ENSG00000253434, AARD, MTBP, MRPL13, HAS2-AS1, KLHL38, LOC105375743, ZNF572, ENSG00000253111, AC084116.1, LINC02055, FAM135B, C8orf90, EEF1D, TIGD5, SACK1H, IQANK1,
SPATC1, EXOSC4, AC109322.1, ENSG00000290230, WDR97, MIR7112, SCX, ZNF251, C8orf33, ENSG00000228322, CDC37L1, CDC37L1-DT, PTPRD-AS1, LURAP1L, ENSG00000289185, BNC2-AS1, SH3GL2, AL591222.1, HACD4, AL449423.1, MOB3B, ENSG00000285103, LINGO2, TOPORS, ENSG00000288684,
NDUFB6, TMEM215, ENSG00000225693, DNAJA1, NFX1, TRBV20OR9-2, AL589645.1, UNC13B, ARHGEF39, SPAG8, ENSG00000213866, ENSG00000236156, LOC105379444, PABIR1, PTAR1, TMC1, RNU6-1228P, ENSG00000213711, AL772337.2, LOC158434, LOC112268039, RNU6-1160P, AL133477.3, ZNF782, CCDC180,
TRMO, AL499604.1, GALNT12, LOC124902229, COL15A1, ENSG00000271086, AL359710.1, ENSG00000231697, NIPSNAP3A, TAL2, ENSG00000234323, ENSG00000226825, RPL31P43, LOC100288416, PTPN3, C9orf152, ENSG00000225513, HSDL2, BSPRY, ZNF618, PAPPA, MIR4478, RBM18, MRRF, LHX2-AS1,
ENSG00000289285, AL161731.1, AL360268.1, PTGES2-DT, MIR219B, MIR219A2, SPTAN1, LOC101929270, ENSG00000224307, AL353803.5, ENSG00000226355, AL391056.2, PRRX2, EXOSC2, MED27, NTNG2, FAM163B, DBH-AS1, BRD3, LINC02247, ENSG00000204011, LOC124902301, SNORA17A, ENSG00000281808, LCN10,
CCDC183-AS1, ENSG00000279073, AL807752.3, SAPCD2, GRIN1, RNF224, SLC34A3, BX255925.4, NSMF, LINC00685, NLGN4X, FAM9B, GPR143, MID1, ARHGAP6, ENSG00000229083, RAB9A, GPM6B, GEMIN8, ENSG00000289237, RPS6KA3, EIF2S3, LOC124900492, ARX, DMD,
ENSG00000235510, ENSG00000223723, ENSG00000289708, PRRG1, ENSG00000250349, ENSG00000238123, MAOB, ZNF674-AS1, ZNF674, RP2, CFP, ENSG00000283743, ZNF182, SPACA5, PCSK1N, GRIPAP1, GPKOW, MAGIX, CCDC22, ENSG00000230216, NUDT10, FAM156A, IQSEC2, WNK3, MTCO1P52,
MAGEH1, AMER1, AL356317.2, ZC3H12B, OGT, LOC121627959, RPS4X, NAP1L6P, ABCB7, SPRYD7P1, FGF16, BRWD3, LOC124905202, ZNF711, SATL1, PABPC5, PABPC5-AS1, KAT7P1, BEX5, BEX2, Z69733.1, TCEAL3, SLC25A53, RADX, FRMPD3,
ENSG00000289923, AMMECR1, RTL9, TRPC5, RN7SL93P, ENSG00000241743, LINC01285, NUDT19P6, STEEP1, ZBTB33, THOC2, BCORL1, HTATSF1, Z96074.1, SOX3, LOC392555, L29074.1, FMR1, FMR1-AS1, ENSG00000274086, TMEM185A, GPR50-AS1, LOC124905237, PNMA3, ATP2B3,
SRPK3, ENSG00000284987, HCFC1-AS1, MECP2, ATP6AP1, ATP6AP1-DT, LINC01409, ENSG00000291215, LINC02593, NOC2L, PERM1, AL645608.7, AL645608.5, ENSG00000217801, AL645608.8, AL390719.2, TTLL10-AS1, C1QTNF12, AL162741.1, SCNN1D, MIR6808, ENSG00000227775, CALML6, SKI, HES5,
AL139246.5, TNFRSF14, ENSG00000238164, TTC34, PRDM16, AL008733.1, LINC02780, EEF1DP6, ENSG00000283356, HES3, ENSG00000232848, ENSG00000227634, MIR6728, RNU6-304P, RNA5SP40, AL357140.4, PGAM1P11, FBXO2, FBXO44, MIR4632, SLC25A34, ENSG00000237938, ENSG00000224459, UQCRHL, ENSG00000275503,
ENSG00000268869, ENSG00000290851, CROCC, PADI6, PAX7, PLA2G2E, PLA2G2A, DDOST, LDLRAD2, ENSG00000234397, C1QA, ENSG00000289692, LACTBL1, MIR4425, ZPLD2P, SFN, NR0B2, NUDC, CD164L2, ENSG00000231207, LOC105376892, AL445490.1, SMPDL3B, TRNAU1AP, AL137027.1,
ENSG00000215900, LDC1P, COL16A1, AL354919.1, DCDC2B, AL513327.3, PSMB2, MRPS15, AL596257.1, SNIP1, CDCA8, AL390839.2, LOC130932201, PPT1, SMAP2, ZNF684, GTF2F2P2, EDN2, GUCA2A, CFAP144, TMEM125, DMAP1, RNU5D-1, DMBX1, CYP4B1,
CYP4Z2P, STIL, SLC5A9, EPS15-AS1, ENSG00000230604, ORC1, PRPF38A, SHISAL2A, ACOT11, TMEM61, LOC105378736, BSND, LINC01767, TACSTD2, JUN, AL592431.1, CYP2J2, NFIA-AS2, FOXD3, FOXD3-AS1, ITGB3BP, EFCAB7, ROR1, ENSG00000228056, ROR1-AS1,
DYNLT5, IL12RB2, WLS, PTGER3, ENSG00000235079, SNORD45C, ST6GALNAC5, MGC27382, RPF1, AC092807.1, CLCA2, GBP2, BARHL2, PALMD, S1PR1, ENSG00000270976, GSTM5, ENSG00000228420, AL160006.1, ALX3, TMIGD3, ENSG00000229020, PTPN22, ENSG00000236480, CSDE1,
SYCP1, MIR320B1, NOTCH2P1, AC244453.2, RNVU1-15, RNVU1-14, AC245014.3, NUDT17, POLR3GL, ANKRD34A, NOTCH2NLA, FMO5, GJA5, LOC391092, GJA8, AC242842.1, ENSG00000284964, LINC00869, SV2A, CA14, AC242988.1, AL590133.1, BNIPL, MLLT11, CELF3,
TCHHL1, FLG-AS1, ENSG00000183586, CRCT1, LCEP4, LCEP2, IVL, SPRR1B, PGLYRP4, S100A9, S100A12, S100A5, CREB3L4, ENSG00000285779, NUP210L, KCNN3, DCST1, DCST1-AS1, ENSG00000273088, HCN3, SEMA4A, AL590666.3, METTL25B, ISG20L2, MRPL24,
KRT8P45, CRPP1, PEA15, PEX19, NECTIN4, MPZ, RPS23P10, OLFML2B, AL356441.1, RNA5SP64, ENSG00000234142, AL031726.2, ENSG00000285622, F5, PRRX1, PIGC, C1orf105, AL139142.1, ENSG00000224968, TEX35, LOC101928866, NPHS2, RNU5F-2P, ENSG00000229407, ENSG00000235060,
XPR1, ENSG00000285847, ENSG00000286378, B3GALT2, ENSG00000237861, ENSG00000229989, AC104461.1, LOC124900414, CACNA1S, PKP1, MIR5191, LMOD1, LOC124900426, ENSG00000226148, CHI3L1, BTG2, BTG2-DT, LINC00303, ERLNC1, PLEKHA6, RNA5SP74, NFASC, RAB7B, CTSE, C1orf116,
PFKFB2, ENSG00000228081, HSD11B1, C1orf74, SYT14, AL034351.3, SLC30A1, DTL, INTS7, ENSG00000235182, MTARC2, ENSG00000289142, AL513314.1, LOC105372984, AL929091.1, LOC124904522, CCDC185, CAPN8, RNU6-1008P, AC099066.1, ENSG00000275406, RPS18P3, AL353593.3, TRIM11-AS1, H2BC27P,
ENSG00000183929, LINC01682, COG2, AGT, CAPN9-AS1, SPRTN, EXOC8, AL353052.1, ENSG00000224436, RN7SL299P, RNU4-77P, AL122008.1, RPS15P2, AL355472.2, AL161640.3, RPL23AP23, AL139161.1, FMN2, AL365184.1, RNU1-132P, AL390860.1, LOC102724446, DIP2C-AS1, LARP4B, AL731533.1,
LINC02669, AC022535.3, ENSG00000287023, AKR1E2, LOC105376380, MIR3155A, MIR3155B, ENSG00000289934, GATA3, ENSG00000235410, ACBD7, MINDY3, AL353576.1, SPAG6, AL513128.3, LINC01516, FAM238C, MASTL, YME1L1, ENSG00000232624, ENSG00000288874, ENSG00000241621, ENSG00000233190, AL353600.2, ENSG00000227313,
ENSG00000259869, MIR5100, FXYD4, AL450326.3, AL137026.3, OR13A1, MSMB, GDF10, CHAT, CSTF2T, AL133551.1, ENSG00000213025, SUPV3L1, ENSG00000280401, SNX19P4, ENSG00000288559, RNU6-883P, PLAU, ZNF503-AS1, RNA5SP321, RPS24, LINC00856, NUTM2B-AS1, NUTM2E, LOC642361,
SFTPD, DPY19L2P5, ENSG00000229616, BMPR1A, AC067750.1, AL157893.2, AL138767.1, PAPSS2, ENSG00000275693, ENSG00000237417, ENSG00000235746, ENSG00000234026, BLNK, C10orf62, AL139241.1, AL513542.1, SLF2, AL138762.1, TLX1, TLX1NB, LINC03191, ENSG00000224302, AL121929.2, MIR4482, MIR4680,
AL136119.1, MIR6715A, MIR6715B, HABP2, LOC107984273, VAX1, EMX2, EMX2OS, LINC02674, LINC01561, SPADH, AL160290.1, ENSG00000288757, ENSG00000280561, ENSG00000232259, AL355531.1, AL139123.1, CTAGE7P, FP565171.1, CALY, BET1L, ENSG00000288681, RASSF7, LMNTD2, CDHR5,
AP006621.2, AP006623.1, ENSG00000285985, AC068580.1, ENSG00000250644, TNNT3, AC132217.2, INS-IGF2, INS, RNU6-878P, ENSG00000275666, ART1, TRIM21, ENSG00000291144, OR51D1, OR51A8P, TRIM34, TRIM5, LOC124902623, OLFML1, SYT9-AS1, ENSG00000255159, LOC101928008, IRAG1, DKK3,
AC124276.1, ENSG00000255401, CALCP, ENSG00000256282, IGSF22, GAS2, CCDC34, LIN7C, BDNF-AS, ENSG00000278045, EIF3M, CCDC73, C11orf91, EHF, MIR1343, PAMR1, AC090692.1, AC068205.2, ACCSL, LINC02704, ENSG00000255267, ENSG00000255226, ENSG00000255007, CSTPP1, AC090589.2,
SPI1, PSMC3, C1QTNF4, AGBL2, FOLH1, AP002893.1, LPXN, ENSG00000289635, LINC02739, MS4A6E, AP000777.1, PRPF19, TMEM109, TMEM109-DT, LRRC10B, MIR4488, AP003559.1, MYRF, ENSG00000289562, TEX54, ENSG00000285388, FERMT3, AP005273.2, ENSG00000237363, GPHA2,
AP000944.1, ENSG00000290061, FAM89B, MIR4690, SNX32, TSGA10IP, C11orf86, MIR6860, RHOD, ENSG00000255949, AP003385.3, MIR7113, MIR6753, MYEOV, ENSG00000259854, AP000439.3, LINC02747, AP000879.2, ACTE1P, KRTAP5-10, AP000867.5, FOLR3, ENSG00000256007, ARAP1-AS2, MIR4692,
MRPL48, ENSG00000199975, DNAJB13, NEU3, TPBGL, AP001972.2, AP003119.3, B3GNT6, LOC124902723, KCTD21-AS1, FAM181B, ENSG00000254479, LOC100420680, NOX4, ENSG00000279248, FAT3, IZUMO1R, GPR83, PIWIL4, PIWIL4-AS1, CEP126, WTAPP1, ENSG00000254987, LINC02552, AASDHPPT,
KBTBD3, CWF19L2, ALKBH8, PIH1D2, NKAPD1, LINC02764, AP003100.1, ZW10, LINC02703, ZPR1, APOA5, AP006216.3, SCN4B, CD3D, IFT46, TREH, RN7SL688P, DRC12, ENSG00000254590, ENSG00000289553, ENSG00000288047, BSX, ZNF202, PUS3, ENSG00000289936,
FLI1, ENSG00000255369, AP003025.2, AP004550.1, ENSG00000285735, LOC105369595, RNU7-103P, AC006205.1, ENSG00000287698, ENSG00000255669, LOC124902860, PARP11, CCND2, ENSG00000285901, RPS15P7, KCNA6-AS1, AC005906.3, ZNF384, ENSG00000289303, C12orf57, RNU7-1, U47924.2, MIR200C, DEFB109F, ENSG00000256904,
ENSG00000214826, LOC374443, LINC02470, KLRK1-AS1, STYK1, ENSG00000256237, FAM234B, EMP1, AC022276.1, LOC105369668, ATF7IP, ENSG00000244573, ENSG00000290040, PIK3C2G, ENSG00000255892, DNAI7, ETFRF1, LMNTD1, SSPN, MED21, FLJ13224, RPLP2P4, ENSG00000256987, RNA5SP357, DBX2,
ENSG00000257319, ENSG00000280054, VDR, FKBP11, ARF3, ENSG00000272822, WNT10B, DDN-AS1, DHH-AS1, DHH, FAM186B, TMPRSS12, RN7SL519P, ENSG00000289695, ENSG00000287051, AC121757.1, ENSG00000258120, LOC400036, KRT4, KRT78, SPRYD3, PFDN5, ENSG00000288663, CALCOCO1, ENSG00000277994,
ENSG00000250432, LINC02381, MIR148B, GTSF1, MUCL1, AC009779.5, TMT1B, DGKA, SUOX, RPL41, RNF41, ATP5F1B, SNORD59A, SDR9C7, LOC124902947, MIR6758, DCTN2, ARHGEF25, AVIL, LOC100506869, ENSG00000258184, C12orf56, LLPH, LLPH-DT, IRAK3,
IL26, RNU7-4P, LGR5, CAPS2, ENSG00000258215, RPL6P25, LOC100287355, ENSG00000279939, LOC124903074, ENSG00000288102, AC126175.2, ENSG00000289605, LINC02412, AC073655.3, ENSG00000289437, AC007656.2, RN7SL176P, UTP20, AC084398.2, PAH, AC089983.2, CHST11, AC011595.2, AC126177.3, ENSG00000286220,
ENSG00000290863, ENSG00000289311, MYL2, MIR6761, SDS, AC009731.1, ENSG00000258244, AC079384.2, AC125603.4, AC125603.1, LINC02423, ENSG00000255575, POP5, AC069234.4, ENSG00000279001, MORN3, AC069503.1, ENSG00000257097, PITPNM2-AS1, ENSG00000280381, RPL27P12, ENSG00000279071, DHX37, ENSG00000256128, ENSG00000279905,
ENSG00000279146, ADGRD1, AC140118.2, ENSG00000280319, AC073578.2, AC131212.1, ENSG00000238132, PSPC1, MIR4499, LOC105370109, LOC124903135, ENSG00000273167, C1QTNF9, ATP12A, PABPC3, ENSG00000289006, LINC00415, AL159978.1, ENSG00000223782, ENSG00000218198, CDX2, ENSG00000122043, LINC00365, LINC00426, AL353648.1,
MEDAG, ENSG00000226968, STARD13-AS, LINC00445, SERTM1, ENSG00000274317, ENSG00000279025, ENSG00000230710, MTRF1, AL512506.1, ENSG00000230731, GTF2F2, AL138963.4, LCP1, LINC00462, AL158195.1, ENSG00000291255, ENSG00000225510, PSMD10P3, COMMD6, LOC124903185, POU4F1, SLITRK6, AL354811.1, GPC6-AS1,
LINC00391, CLDN10-AS1, UGGT2, DAOA, LINC00676, AL162497.1, LINC00567, AL356740.1, AL356740.2, F10-AS2, C13orf46, AL160396.2, EDDM3B, LOC101929718, OR5AU1, ENSG00000258870, SALL2, ENSG00000256350, ENSG00000259068, TRAJ8, TRAJ7, REM2, CIROP, IL25, ENSG00000258887,
DHRS4L2, AL136295.7, NOVA1, NOVA1-DT, LINC02282, AL133372.3, AL133372.2, G2E3, SCFD1, ENSG00000289111, RNU7-93P, LOC105370455, AL121790.2, ENSG00000289903, ENSG00000258671, ENSG00000286464, ENSG00000259137, MDGA2, AL133485.3, AL163953.1, RNU6ATAC9P, ATG14, MNAT1, HSPA2, MIR7855,
MIR625, LOC100419668, ENSG00000287913, ENSG00000258967, ACTN1-DT, RNU2-51P, ENSG00000258689, MIR7843, RBM25, ENSG00000258813, ACOT1, ENSG00000258402, RPL22P2, AC007686.4, ALKBH1, SLIRP, ENSG00000259167, FLRT2, EFCAB11, ENSG00000259053, AL096869.3, ENSG00000287663, AL135818.2, FAM181A-AS1, AL132642.1,
IFI27L2, SERPINA13P, GSC, ENSG00000285205, AL121612.1, TCL1A, AL137786.2, ENSG00000278990, BCL11B, ENSG00000258504, ENSG00000258666, DLK1, ENSG00000225746, MIR411, MIR299, MIR541, LOC105370670, AL355836.2, RNU6-244P, ENSG00000259515, AL132712.1, C14orf180, INF2, IGHV3-30, ENSG00000277867,
TUBGCP5, OCA2, AC111152.2, AC009268.3, GOLGA8A, ENSG00000280396, ENSG00000278621, ENSG00000259580, PLCB2, CCDC9B, AC013356.3, AC020661.4, PLA2G4B, SPTBN5, PLA2G4E, PLA2G4D, SNAP23, HAUS2, LRRC57, ENSG00000285942, TMEM62, TGM5, AC051619.4, SLC24A5, COPS2,
USP50, AC020891.2, MIR7973-2, AC020891.1, SCG3, MNS1, ENSG00000260870, ENSG00000278513, RNF111, MIR2116, AC037433.1, AC009560.1, ENSG00000286457, ENSG00000259675, ENSG00000259564, C2CD4B, TLN2-AS2, ENSG00000259635, OAZ2, AC103691.1, SPG21, KBTBD13, RNU5A-1, ENSG00000259346, RNU5B-1
